Organism: Mus musculus
Source: Rat Genome Database disease ontology annotations
Evidence codes: IAGP association of genotype and phenotype; ISO sequence orthology

Genes annotated directly (2):
- Dsp (desmoplakin): IAGP from MouseDO; ISO from OMIM; ISO from ClinVar PMID:10594734; 1 more
- Snrnp48 (small nuclear ribonucleoprotein 48 (U11/U12)): ISO from ClinVar PMID:28492532

Disease: Carvajal syndrome
A Naxos disease that is characterized by dilated cardiomyopathy, woolly hair, and keratoderma that has material basis in homozygous mutation in the desmoplakin gene on chromosome 6p24.
Identifier: DOID:0090128
Synonyms: ARRHYTHMOGENIC CARDIOMYOPATHY WITH WOOLY HAIR AND KERATODERMA; DCWHK; dilated cardiomyopathy with woolly hair and keratoderma; dilated cardiomyopathy, woolly hair, keratoderma; Epidermolytic palmoplantar keratoderma, woolly hair, and dilated cardiomyopathy; palmoplantar keratoderma with left ventricular cardiomyopathy and woolly hair
Parent terms: is a palmoplantar keratoderma and woolly hair; is a Naxos disease; is a dilated cardiomyopathy; is a syndrome
Child terms with annotated genes: Dilated Cardiomyopathy with Woolly Hair, Keratoderma, and Tooth Agenesis (1)
